Disease: Eye Injuries
Species: Homo sapiens
Database: Rat Genome Database disease ontology annotations
Description: Damage or trauma inflicted to the eye by external means. The concept includes both surface injuries and intraocular injuries.
Identifier: DOID:9006447
Synonyms: Eye Injury
Parent terms: is a eye disease; is a Facial Injuries
Child terms with annotated genes: Eye Burns (3); Penetrating Eye Injuries (3); Corneal Injuries (3)
Evidence codes: EXP inferred from experiment; ISO sequence orthology

Genes annotated directly (5):
- FGF2 (fibroblast growth factor 2): ISO PMID:15273655
- MIR182 (microRNA 182): EXP from CTD PMID:27208084
- MIR183 (microRNA 183): EXP from CTD PMID:27208084
- MIR96 (microRNA 96): EXP from CTD PMID:27208084
- PPARG (peroxisome proliferator activated receptor gamma): treatment, ISO PMID:18658087

Further genes annotated to more specific terms (7):
- ALDH3A1 (aldehyde dehydrogenase 3 family member A1)
- IFNG (interferon gamma)
- IL10 (interleukin 10)
- IL1B (interleukin 1 beta)
- NEO1 (neogenin 1)
- RGMA (repulsive guidance molecule BMP co-receptor a)
- TP63 (tumor protein p63)
